# resistance to phleomycin

Organism: Schizosaccharomyces pombe
Source: PomBase single-locus phenotype annotations

An increased chemical resistance phenotype observed in the vegetative growth phase of the life cycle in which cells grow in the presence of a higher concentration of phleomycin than normal.

Genes whose perturbation gives this phenotype (4):
- aat1 (amino acid permease): aat1delta (deletion, cell growth assay) PMID:40402811
- htb1 (histone H2B Htb1): htb1-D67H (amino_acid_mutation, Not assayed or wild type, cell growth assay) PMID:40402811
- pzh1 (serine/threonine protein phosphatase Pzh1): pzh1delta (deletion, cell growth assay) PMID:25793410
- sgf11 (SAGA complex deubiquitinating submodule subunit Sgf11): sgf11-Q64* (partial_amino_acid_deletion, Not assayed or wild type, cell growth assay) PMID:38718864

Identifier: FYPO:0004752
Synonyms: resistance to phleomycin during vegetative growth; resistant to phleomycin
Parent terms: is a increased resistance to chemical during vegetative growth
